Organism: Drosophila melanogaster
Source: FlyBase gene groups

Members (5):
GAA1 PIG-K PIG-S PIG-T PIG-U

Gene group: Glycosylphosphatidylinositol transamidase complex (GPI-TA)
Identifier: FBgg0000616
Parent terms: subgroup of Phosphatidylinositol glycan anchor biosynthesis complexes (PIG-CPX)
